Phenotype: lethal (part 4 of 15)
Species: Drosophila melanogaster
Database: FlyBase phenotype annotations (phenotypic class, or the anatomical structure affected)
Description: A phenotype of a population that is the death of all animals in that population at some stage or stages prior to becoming a mature adult, where mature is defined as after adult stage A3 (FBdv:00006012).
Identifier: FBcv:0000351
Parent terms: is a increased mortality during development
Child terms with annotated genes: lethal - all die before end of P-stage (2703)
Aspect: phenotypic class
Further genes annotated only to more specific terms: 1184

Genes whose perturbation gives this phenotype, continued:
- Elys: Elys<2> (maternal effect) PMID:29773558; Elys<5> (maternal effect) PMID:29773558
- Su(tor)3-337: Su(tor)3-337<1> (recessive) PMID:8384582
- l(2)SH1797: l(2)SH1797<SH1797> (recessive)
- l(3)neo65: l(3)neo65<1> (recessive) PMID:2830671
- Sas10: Sas10<G0106> (recessive)
- l(3)84Ea: l(3)84Ea<2> PMID:1901816; l(3)84Ea<1> PMID:1901816; l(3)84Ea<3> PMID:1901816; 1 more
- l(3)S083207: l(3)S083207<S083207> (recessive) PMID:9409831
- l(3)S032412: l(3)S032412<S032412> (recessive) PMID:9409831; l(3)S032412<S032412> (recessive)
- EMC2A: EMC2A<1> PMID:31263175
- l(2)SH1557: l(2)SH1557<SH1557> (recessive)
- l(3)s2976: l(3)s2976<s2976> (recessive); l(3)s2976<s2976> (recessive) PMID:10471706
- l(3)S110915: l(3)S110915<S110915> (recessive) PMID:9409831
- l(3)S002401b: l(3)S002401b<S002401b> (recessive) PMID:9409831
- l(2)k09932: l(2)k09932<k09932> (recessive)
- l(2)SH0924: l(2)SH0924<SH0924> (recessive)
- l(2)SH0100: l(2)SH0100<SH0100> (recessive)
- Atg8a: Atg8a<3-31> (female, recessive) PMID:38701988; Atg8a<3-1> (female, recessive) PMID:38701988
- l(1)D39.5: l(1)D39.5<D39.5> (recessive) PMID:1379333
- kay: kay<1> (recessive) PMID:10433922; kay<2> (recessive) PMID:12049770; kay<2> (embryonic stage, recessive) PMID:9381174; 3 more
- l(3)S000625a: l(3)S000625a<S000625a> (recessive)
- Qsox1: Qsox1<4037-G4> PMID:38681673
- l(1)G0487: l(1)G0487<G0487> (recessive)
- l(1)G0377: l(1)G0377<G0377> (pupal stage); l(1)G0377<G0377> (recessive); l(1)G0377<G0377> (pharate adult stage)
- l(1)G0458: l(1)G0458<G0458> (recessive)
- l(3)87Cb: l(3)87Cb<4> (recessive) PMID:17248986; l(3)87Cb<3> (recessive) PMID:17248986; l(3)87Cb<1> (recessive) PMID:17248986; 1 more
- l(4)102EFa: l(4)102EFa<2> (recessive) PMID:14170379; l(4)102EFa<2> (recessive) PMID:5569209; l(4)102EFa<4> (recessive) PMID:5569209; 3 more
- Sik3: Sik3<MI15336-FF.GT-mCh> (recessive) PMID:28561736; Sik3<MI15336-FF.PT-EGFP> (recessive) PMID:28561736; Sik3<Δ109> PMID:32542037
- l(2)k10317: l(2)k10317<k10317> (recessive); l(2)k10317<k10317> (recessive) PMID:10471706
- l(2)SH2135: l(2)SH2135<SH2135> (recessive)
- S(Sev-CycE)D17: S(Sev-CycE)D17<D17> (recessive) PMID:10790398
- hry: hry<06531> (recessive); hry<30> (recessive) PMID:1588951; hry<29> (recessive) PMID:2612375; 86 more
- l(3)S022527: l(3)S022527<S022527> (recessive) PMID:9409831
- l(3)04713: l(3)04713<04713> (recessive) PMID:10471706
- l(2)SH0382: l(2)SH0382<SH0382> (recessive)
- l(2)31Ba: l(2)31Ba<unspecified> (recessive) PMID:8514131
- luna: luna<MI05859-GFSTF.0> PMID:25824290
- Caf1-180: Caf1-180<100> (recessive) PMID:17916346
- sesA: sesA<1> (heat sensitive)
- l(1)G0437: l(1)G0437<G0437> (recessive)
- l(2)17E1: l(2)17E1<17E1> (recessive) PMID:10101121
- l(2)SH0496: l(2)SH0496<SH0496> (recessive)
- S(CycE[JP])2.9: S(CycE<JP>)2.9<E1S4> (recessive) PMID:15454540; S(CycE<JP>)2.9<25S11> (recessive) PMID:15454540
- sm: sm<05338> (recessive) PMID:10471706; sm<MI04033> PMID:25824290
- 27-25: 27-25<27-25> (recessive) PMID:12930750
- NAT1: NAT1<ex1> PMID:17716306; NAT1<PBss> (recessive) PMID:15342518; NAT1<01424> (recessive) PMID:10471706
- cos: cos<12> (recessive) PMID:8224812; cos<1> (recessive) PMID:3596008; cos<1> (embryonic stage, rescuable maternal effect) PMID:3596008; 22 more
- l(2)42Bc (lethal (2) 42Bc): l(2)42Bc<5CC1> (recessive)
- shot: shot<3> (germline clone) PMID:14517208; shot<2C2-3> PMID:21625003; shot<2C3-1> PMID:21625003; 28 more
- l(2)SH0586: l(2)SH0586<SH0586> (recessive)
- l(2)k10103: l(2)k10103<k10103> (recessive)
- out: out<6> (recessive) PMID:12242239; out<PG101> (recessive) PMID:11744370
- MFS14: MFS14<08717> (recessive) PMID:9584098; MFS14<08717> (recessive) PMID:10471706; MFS14<BG00842> PMID:22530061
- E(smoDN)A: E(smoDN)A<776> (recessive) PMID:15744048; E(smoDN)A<363> (recessive) PMID:15744048; E(smoDN)A<1581> (recessive) PMID:15744048
- l(1)10: l(1)10<10> (recessive)
- l(2)SH0154: l(2)SH0154<SH0154> (recessive)
- l(3)j2B1 (lethal (3) j2B1): l(3)j2B1<j2B1> (recessive)
- Plp: Plp<s2172> (recessive) PMID:10471706; Plp<s2172> (recessive) PMID:15184400; Plp<s2172> (larval stage, recessive) PMID:8978055
- l(3)S008831b: l(3)S008831b<S008831b> (recessive) PMID:9409831
- l(2)46Cb: l(2)46Cb<341> PMID:8056304; l(2)46Cb<430> PMID:8056304; l(2)46Cb<164> PMID:8056304; 6 more
- insc: insc<Δ13> (recessive) PMID:9832529; insc<03679> (recessive); insc<k02517> (recessive) PMID:9491068; 4 more
- E(smoDN)M: E(smoDN)M<2514> (recessive) PMID:15744048; E(smoDN)M<2443> (recessive) PMID:15744048
- crn: crn<13> (recessive); crn<13> (recessive) PMID:813108; crn<10> (recessive); 34 more
- l(2)YOa: l(2)YOa<1> (recessive) PMID:6800886
- l(2)DB1: l(2)DB1<1> (recessive) PMID:11668674
- sigmar: sigmar<CB02284> PMID:17194782
- l(3)S069605b: l(3)S069605b<S069605b> (recessive) PMID:9409831; l(3)S069605b<S079415b> (recessive) PMID:9409831; l(3)S069605b<S079415b> (recessive)
- l(3)L7321: l(3)L7321<L7321> (recessive) PMID:10471706; l(3)L7321<L7321> (recessive)
- Pxn: Pxn<MI01492> PMID:25824290
- Su(tor)2-278 (Su(tor)2-278): Su(tor)2-278<1> (maternal effect, recessive) PMID:8384582
- l(2)W17: l(2)W17<unspecified> (recessive) PMID:10498683
- Kat60 (Katanin 60): Kat60<17A> PMID:24550114
- l(2)37CDe: l(2)37CDe<E107> (recessive) PMID:826448
- loco: loco<371> (recessive) PMID:11731228; loco<A1> (recessive) PMID:10079238; loco<T1> (recessive) PMID:10079238; 4 more
- l(2)SH1185: l(2)SH1185<SH1185> (recessive)
- l(3)S141710a: l(3)S141710a<S141710a> (recessive) PMID:9409831
- kkv: kkv<63-20> (embryonic stage, recessive) PMID:15747378; kkv<63-20> (pupal stage, recessive, somatic clone) PMID:15747378; kkv<65-16> (pupal stage, recessive, somatic clone) PMID:15747378; 9 more
- RhoGAP18B: RhoGAP18B<PG43> (recessive) PMID:11744370
- Bet3: Bet3<17> (recessive) PMID:29273580; Bet3<84> (recessive) PMID:29273580; Bet3<23> (recessive) PMID:29273580; 4 more
- l(3)SH064: l(3)SH064<SH064> (recessive)
- l(2)31Aa: l(2)31Aa<unspecified> (recessive) PMID:8514131
- l(2)SH0556: l(2)SH0556<SH0556> (recessive)
- Apart: Apart<1> (recessive)
- EY2-5: EY2-5<DW1080> (recessive) PMID:10655223; EY2-5<AH425> (recessive) PMID:10655223
- Ref1: Ref1<02267> (recessive); Ref1<02267> (recessive) PMID:10471706
- l(2)45Ar: l(2)45Ar<1> (recessive) PMID:11973305; l(2)45Ar<2> (recessive) PMID:11973305
- blp: blp<01618> (recessive) PMID:10471706; blp<01618> (embryonic stage, rescuable maternal effect) PMID:8978055; blp<01618> (larval stage, recessive) PMID:8978055
- l(2)SH0783: l(2)SH0783<SH0783> (recessive)
- cdm: cdm<DC775> (recessive) PMID:19403829; cdm<FY561> (recessive) PMID:19403829
- l(2)SH0259: l(2)SH0259<SH0259> (recessive)
- l(2)SH0970: l(2)SH0970<SH0970> (recessive)
- Su(tor)1-163 (Su(tor)1-163): Su(tor)1-163<1> (maternal effect, recessive) PMID:8384582
- l(2)42Bf: l(2)42Bf<1A13> (recessive)
- eIF3a: eIF3a<CB05493> PMID:17194782
- Nsf2: Nsf2<55> (larval stage, recessive) PMID:11333235; Nsf2<1> (recessive) PMID:3141923; Nsf2<urd-2> (recessive) PMID:3141923; 1 more
- l(2)B2: l(2)B2<B2> (recessive) PMID:2838380
- Usp2: Usp2<PG117> (recessive) PMID:11744370
- l(2)SH0342: l(2)SH0342<SH0342> (recessive)
- l(3)S016704b: l(3)S016704b<S016704b> (recessive) PMID:9409831
- l(2)k03201: l(2)k03201<k03201> (recessive)
- l(2)SH1821: l(2)SH1821<SH1821> (recessive)
- kibra: kibra<07310> (recessive); kibra<CB04401> PMID:17194782; kibra<f06952> PMID:20159598; 8 more
- 2L3707: 2L3707<2L3707> (recessive) PMID:17603107
- SR3-6: SR3-6<XS-328> (recessive) PMID:8722784; SR3-6<S-122> (recessive) PMID:8722784
- l(3)psg19: l(3)psg19<psg19> (recessive) PMID:24170736
- noi: noi<j3E7> (recessive); noi<j3E7> (recessive) PMID:10471706
- hedera: hedera<MBT> (heat sensitive) PMID:8830723
- phyl: phyl<1> (recessive) PMID:8770593; phyl<2> (recessive) PMID:7859287; phyl<2245> (recessive) PMID:8722784; 12 more
- smg: smg<47> (maternal effect) PMID:24393533; smg<30> (maternal effect) PMID:24393533
- l(2)31Bb: l(2)31Bb<unspecified> (recessive) PMID:8514131
- l(1)air7 (lethal aberrant immune response 7): l(1)air7<28> (recessive); l(1)air7<7> (recessive) PMID:2499512
- l(1)G0394: l(1)G0394<G0394> (prepupal stage); l(1)G0394<G0394> (pupal stage); l(1)G0394<G0394> (pharate adult stage); 1 more
- Eb1: Eb1<04524> (recessive); Eb1<04524> (recessive) PMID:10471706
- COX5A: COX5A<tend> (recessive) PMID:16326395
- caps (capricious): caps<65.2> (larval stage, recessive) PMID:9641918; caps<02937> (recessive) PMID:10471706; caps<02937> (recessive) PMID:11677048; 9 more
- l(2)SH0069: l(2)SH0069<SH0069> (recessive)
- l(1)M86.4: l(1)M86.4<M86.4> (recessive) PMID:1379333
- l(2)SH1140: l(2)SH1140<SH1140> (recessive)
- ER2-7A: ER2-7A<XE-2684> (recessive) PMID:8722784; ER2-7A<XE-2175> (recessive) PMID:8722784
- l(3)S069805: l(3)S069805<S069805> (recessive) PMID:9409831
- l(3)Lak: l(3)Lak<4> (recessive) PMID:8056306; l(3)Lak<3> (recessive) PMID:8056306; l(3)Lak<5> (recessive) PMID:8056306; 2 more
- l(2)SH0680: l(2)SH0680<SH0680> (recessive)
- l(1)air6: l(1)air6<1> (recessive) PMID:1907895
- l(3)S100513: l(3)S100513<S100513> (recessive) PMID:9409831
- l(2)46Co: l(2)46Co<191> (recessive) PMID:7556894
- l(2)49Fn: l(2)49Fn<P1> (recessive) PMID:3143621
- l(3)ry151: l(3)ry151<1> (recessive) PMID:1849859
- l(1)17Cc: l(1)17Cc<PL60#1> (recessive); l(1)17Cc<PL60#1> (recessive) PMID:11744370
- E(br)24: E(br)24<Ebr24> (larval stage, recessive) PMID:14668390; E(br)24<Ebr24> (embryonic stage, recessive) PMID:14668390
- l(2)SH1458: l(2)SH1458<SH1458> (recessive)
- l(3)S110006b: l(3)S110006b<S110006b> (recessive) PMID:9409831
- EG165: EG165<EG165> (recessive) PMID:19948010
- l(2)SH0177: l(2)SH0177<SH0177> (recessive)
- PolA1: PolA1<Emus304> (recessive) PMID:10733527
- l(3)S024706b: l(3)S024706b<S024706b> (recessive) PMID:9409831
- mi (minus): mi<SH0818> (recessive)
- l(1)296-14: l(1)296-14<1> (recessive) PMID:17246887
- l(2)31En (lethal (2) 31En): l(2)31En<unspecified> (recessive) PMID:8514131
- JIL-1 (JIL-1 kinase): JIL-1<EP3657> PMID:12538650; JIL-1<z2> (recessive) PMID:17660558; JIL-1<z60> (recessive); 4 more
- l(3)72Dn: l(3)72Dn<j5A4> (recessive) PMID:10471706; l(3)72Dn<j5A4> (recessive)
- l(1)3Ed: l(1)3Ed<3> (recessive) PMID:6408464
- pho: pho<c> PMID:9651589; pho<F> PMID:39804955; pho<a> (recessive) PMID:14170379; 5 more
- l(2)SH0643: l(2)SH0643<SH0643> (recessive)
- Scox: Scox<SH1783> (recessive)
- l(2)PC4-P (lethal (2) PC4-P): zda<41> (recessive); zda<42> (recessive)
- sunny-side-up: sunny-side-up<133-46> (recessive) PMID:12930750; sunny-side-up<114-11> (recessive) PMID:12930750
- bla: bla<K48> (maternal effect)
- l(2)38EFf: l(2)38EFf<19> (recessive) PMID:9649534
- Tm2: Tm2<DL2> (recessive) PMID:11359941; Tm2<S2> (recessive) PMID:11901121; Tm2<J8> (recessive) PMID:11901121
- eIF3h: eIF3h<k16615> (recessive); eIF3h<k09003> (recessive); eIF3h<k09306> (recessive); 2 more
- l(1)1Bc: l(1)1Bc<16> (recessive); l(1)1Bc<4> (recessive)
- slou: slou<286> (recessive) PMID:10498687
- CG7483: CG7483<19> PMID:1901816; CG7483<19> (germline clone) PMID:14973490
- l(3)3450-I: l(3)3450-I<M2> (recessive)
- Nnk: Nnk<SK2> PMID:33169670
- Nf-YC: Nf-YC<40> (pharate adult stage, recessive); Nf-YC<40> (pupal stage, recessive)
- l(3)S050407a: l(3)S050407a<S050407a> (recessive)
- l(2)k05636: l(2)k05636<k05636> (recessive) PMID:9491068
- abg: abg<13D> PMID:1551578; abg<7C> (recessive) PMID:1551578; abg<13D> (rescuable maternal effect) PMID:1551578
- l(3)S144607b: l(3)S144607b<S144607b> (recessive)
- SamDC: SamDC<e> (recessive) PMID:8514131; SamDC<e> (recessive) PMID:9435790; SamDC<d> (recessive) PMID:9435790; 2 more
- sc: sc<M6> (female limited) PMID:16624855; sc<K> (recessive); sc<3> (female); 22 more
- 2L3073: 2L3073<2L3073> (recessive) PMID:17603108
- l(2)SH0610: l(2)SH0610<SH0610> (recessive)
- cno: cno<l13> (recessive); cno<C87> (recessive); cno<C1309> (recessive); 13 more
- orion (orion): orion<G0193> (recessive); orion<PL4> (recessive) PMID:11744370; orion<G0327> (recessive); 1 more
- l(3)neo19: l(3)neo19<1> (recessive) PMID:2830671; l(3)neo19<1> (recessive) PMID:10471706
- l(1)10P11: l(1)10P11<1> (recessive) PMID:2499512; l(1)10P11<1> (germline clone, maternal effect, recessive) PMID:2499512
- rols: rols<08232> (recessive); rols<08232> (recessive) PMID:10471706; rols<j2A6> (recessive); 1 more
- l(1)7DEa: l(1)7DEa<14-83> (recessive)
- l(2)SH2077: l(2)SH2077<SH2077> (recessive)
- Rs1 (Rs1): Rs1<k09514> (recessive); Rs1<k09514> (recessive) PMID:10471706; Rs1<k09513> (recessive)
- l(3)OL24: l(3)OL24<OL24> (recessive) PMID:16749923
- l(2)k00605b: l(2)k00605b<k00605b> (recessive) PMID:10471706; l(2)k00605b<k00605b> (recessive)
- elav::Dvir\elav: elav::Dvir\elav<DvORF> (recessive) PMID:9755203
- 2L4332: 2L4332<2L4332> (recessive) PMID:17603107
- eIF3c: eIF3c<DG14606> (recessive) PMID:12242231
- l(1)10Ae (lethal (1) 10Ae): l(1)10Ae<15>; l(1)10Ae<1> (recessive) PMID:6408464; l(1)10Ae<1> (recessive); 15 more
- bdg: bdg<36> (recessive) PMID:17890365; bdg<90> (recessive) PMID:17890365; bdg<164> (recessive) PMID:17890365
- l(3)S073002a: l(3)S073002a<S138210> (recessive); l(3)S073002a<S115214> (recessive); l(3)S073002a<S132304a> (recessive); 1 more
- vas: vas<unspecified> (maternal effect) PMID:2123463; vas<3> (maternal effect, recessive) PMID:1935684; vas<D5> (maternal effect, recessive) PMID:1935684; 6 more
- l(2)56Fb: l(2)56Fb<1> (recessive)
- l(3)S004624: l(3)S004624<S047522> (recessive) PMID:9409831; l(3)S004624<S004624> (recessive)
- l(2)k07110: l(2)k07110<k07110> (recessive)
- l(2)SH2016: l(2)SH2016<SH2016> (recessive)
- l(3)neo11: l(3)neo11<1> (recessive) PMID:2830671
- l(3)S044402: l(3)S044402<S044402> (recessive)
- l(3)SH116: l(3)SH116<SH116> (recessive)
- Patr-1: Patr-1<EY10289> (recessive) PMID:23097047; Patr-1<d3> (recessive) PMID:23097047; Patr-1<06442> (recessive); 1 more
- l(3)93Db: l(3)93Db<5> (recessive) PMID:17246190; l(3)93Db<2> (recessive) PMID:17246190; l(3)93Db<3> (recessive) PMID:17246190; 2 more
- Btk: Btk<k05610> (recessive) PMID:10471706; Btk<k00206> (recessive) PMID:10471706; Btk<k05610> (recessive) PMID:9660966; 4 more
- RpL11: RpL11<k16914> PMID:24129492; RpL11<k16914> (recessive) PMID:10471706; RpL11<k16914> (recessive)
- l(1)20Bd: l(1)20Bd<C2.5.3> (recessive) PMID:1996129
- l(2)SH0245: l(2)SH0245<SH0245> (recessive)
- lncRNA:acal: lncRNA:acal<1> PMID:25710168; lncRNA:acal<4> PMID:25710168; lncRNA:acal<2> PMID:25710168; 3 more
- l(2)SH0052: l(2)SH0052<SH0052> (recessive)
- sau: sau<k08027> (recessive); sau<k08027> (recessive) PMID:10471706; sau<1164A4> PMID:23720043; 1 more
- l(2)SH0802: l(2)SH0802<SH0802> (recessive)
- l(1)em3: l(1)em3<em7> (recessive) PMID:10791978; l(1)em3<em22> (recessive) PMID:10791978; l(1)em3<em8> (recessive) PMID:10791978; 2 more
- l(3)S097416: l(3)S097416<S097416> (recessive) PMID:9409831
- l(3)S148011a: l(3)S148011a<S148011a> (recessive)
- l(2)06655: l(2)06655<06655> (recessive) PMID:10471706
- l(1)I33e27: l(1)I33e27<1>
- Cph: Cph<PG75> (recessive) PMID:11744370; Cph<PG64> (recessive) PMID:11744370; Cph<PG105> (recessive) PMID:11744370
- l(2)45CDa: l(2)45CDa<EMS25> (recessive); l(2)45CDa<EMS3> (recessive)
- l(2)N36: l(2)N36<N36> (recessive) PMID:10581287
- l(3)S133807: l(3)S133807<S133807> (recessive) PMID:9409831
- l(3)S024314b: l(3)S024314b<S024314b> (recessive) PMID:9409831
- l(2)SH0320: l(2)SH0320<SH0320> (recessive)
- E(To)13: E(To)13<13> (recessive) PMID:11454766
- esc: esc<2L-80-2> (recessive); esc<R282S> PMID:40539649; esc<H238Y.KI> PMID:40539649; 2 more
- l(1)G0087: l(1)G0087<G0087> (pharate adult stage); l(1)G0087<G0087> (adult stage)
- l(2)SH0301: l(2)SH0301<SH0301> (recessive)
- Rok: Rok<1> (recessive) PMID:11301004
- pds5: pds5<k13312> (recessive) PMID:10471706
- l(2)k15306: l(2)k15306<k15306> (recessive) PMID:9491068
- 2L2985: 2L2985<2L2985> (recessive) PMID:17603108
- l(3)84Ch: l(3)84Ch<GMroX1> (recessive) PMID:10481915
- l(2)SH0419: l(2)SH0419<SH0419> (recessive)
- l(2)SH1725: l(2)SH1725<SH1725> (recessive)
- chp (chaoptin): chp<Z5240>
- amanda: amanda<19> (recessive) PMID:9283598
- hyd: hyd<1> (recessive) PMID:2016052; hyd<8> PMID:7958417; hyd<1> (recessive, heat sensitive) PMID:6434357
- l(4)102CDt: l(4)102CDt<1> (recessive) PMID:5569209
- l(2)k13412: l(2)k13412<k13412> (recessive) PMID:10471706; l(2)k13412<k13412> (recessive)
- Ets97D: Ets97D<902> (recessive) PMID:8247539; Ets97D<902> (recessive); Ets97D<613> (recessive) PMID:8247539
- l(3)S135710: l(3)S135710<S135710> (recessive)
- S(CycE[JP])3.4 (S(CycE[JP])3.4): S(CycE<JP>)3.4<1S2> (recessive) PMID:15454540
- quag: quag<05089> (recessive); quag<05089> (embryonic stage, maternal effect) PMID:8978055; quag<05089> (larval stage, recessive) PMID:8978055
- l(3)S015601b: l(3)S015601b<S015601b> (recessive) PMID:9409831; l(3)S015601b<S015601b> (recessive)
- l(3)06487: l(3)06487<06487> (recessive) PMID:9584098; l(3)06487<06487> (recessive) PMID:10471706; l(3)06487<06487> PMID:17951964
- 2L2615: 2L2615<2L2615> (recessive) PMID:17603108
- l(2)SH0239: l(2)SH0239<SH0239> (recessive)
- l(2)SH2056: l(2)SH2056<SH2056> (recessive)
- Tudor-SN: Tudor-SN<KO207> PMID:32613751
- l(2)42Fa: l(2)42Fa<1A10> (recessive)
- l(4)102ABf (lethal (4) 102ABf): l(4)102ABf<3> (recessive) PMID:5569209; l(4)102ABf<1> (recessive) PMID:5569209; l(4)102ABf<2> (recessive) PMID:5569209; 1 more
- Arpc4: Arpc4<w1a> (recessive) PMID:22413086
- l(2)SH0062: l(2)SH0062<SH0062> (recessive)
- Nct: Nct<agro> (germline clone, neurogenic phenotype, recessive) PMID:11782316; Nct<R46> (recessive) PMID:11781576; Nct<agro> (recessive) PMID:11782316; 6 more
- Elp3: Elp3<SK4> PMID:29051389; Elp3<SK1> PMID:29051389
- 2L1794: 2L1794<2L1794> (recessive) PMID:17603108
- l(2)SH1576: l(2)SH1576<SH1576> (recessive)
- CE3-2: CE3-2<unspecified> (recessive) PMID:12019233
- Su(Mir)2A2-1: Su(Mir)2A2-1<2A2-1> PMID:21625003
- E(Sev-CycE)D45: E(Sev-CycE)D45<D45> (recessive) PMID:10790398
- l(2)SH0153: l(2)SH0153<SH0153> (recessive)
- l(2)SH0026: l(2)SH0026<SH0026> (recessive)
- l(1)M76.3: l(1)M76.3<M76.3> (recessive) PMID:1379333
- l(3)S123304b: l(3)S123304b<S123304b> (recessive) PMID:9409831
- mRpS34: mRpS34<s3123> (recessive); mRpS34<s3123> (recessive) PMID:10471706
- KdelR: KdelR<k00311> (recessive); KdelR<k00311> (recessive) PMID:10471706; KdelR<unspecified> (recessive) PMID:8514131
- l(3)S127416: l(3)S127416<S127416> (recessive)
- l(1)E-81: l(1)E-81<E-81> (recessive)
- l(2)SH2209: l(2)SH2209<SH2209> (recessive)
- l(2)24Ab: l(2)24Ab<1-10> (recessive)
- l(3)S023931: l(3)S023931<S023931> PMID:16143620
- Pkc53E::Pkn: Pkc53E::Pkn<hs.PB> (heat sensitive) PMID:17507675
- l(2)SH1489: l(2)SH1489<SH1489> (recessive)
- sps (spastic): sps<1>
- vimar: vimar<k10203b> (recessive) PMID:10471706; vimar<F39-167> (recessive) PMID:9533953; vimar<09> (recessive); 3 more
- Ge-1: Ge-1<Δ5> (recessive) PMID:21655181
- l(3)76BCa (lethal (3) 76BCa): l(3)76BCa<M56> (recessive) PMID:9071583
- Psn: Psn<S049314a> (recessive) PMID:9409831; Psn<C1> (recessive) PMID:10206646; Psn<C2> (recessive) PMID:10206646; 3 more
- len: len<P103> (recessive)
- mit(1)3 (mitotic 3): mit(1)3<1> (heat sensitive) PMID:3928429
- l(3)87Dd: l(3)87Dd<2>; l(3)87Dd<1>
- l(3)65ACa (lethal (3) 65ACa): l(3)65ACa<K51> (recessive) PMID:7828848
- l(2)42Ac: l(2)42Ac<8-1> (recessive)
- RhoGAP93B: RhoGAP93B<1> (recessive) PMID:15342493; RhoGAP93B<1> (embryonic stage, germline clone) PMID:15342493
- Ced-12: Ced-12<c06760> PMID:18163987
- PIG-T: PIG-T<PL60.2> (recessive) PMID:11744370; PIG-T<PG111> (recessive) PMID:11744370; PIG-T<PL71> (recessive) PMID:11744370; 2 more
- l(1)7Di (lethal (1) 7Di): l(1)7Di<6> (recessive) PMID:2499512
- teu: teu<98> (recessive) PMID:9283598
- l(2)42Da: l(2)42Da<1DE> (recessive)
- l(1)1CDa: l(1)1CDa<28:26A2> (recessive) PMID:3923338
- l(2)k04301a: l(2)k04301a<k04301a> (recessive) PMID:10471706; l(2)k04301a<k04301a> (recessive) PMID:9491068; l(2)k04301a<k00202a> (recessive) PMID:10471706
- l(2)SH2089: l(2)SH2089<SH2089> (recessive)
- Su(tor)2-187-1: Su(tor)2-187-1<1> (maternal effect, recessive) PMID:8384582
- l(2)SH0214: l(2)SH0214<SH0214> (recessive)
- l(1)3P5 (lethal (1) 3P5): l(1)3P5<1> (germline clone, recessive, rescuable maternal effect) PMID:2499512; l(1)3P5<1> (recessive) PMID:2499512
- SmD3: SmD3<02833> (recessive); SmD3<k13101> (recessive) PMID:9491068; SmD3<02833> (recessive) PMID:10471706; 5 more
- l(2)SH0415: l(2)SH0415<SH0415> (recessive)
- l(2)k00313: l(2)k00313<k00313> (recessive) PMID:9491068
- sesE (stress-sensitive E): sesE<1> (heat sensitive) PMID:17246331
- l(3)04708: l(3)04708<04708> (recessive) PMID:10471706
- l(3)66EFa: l(3)66EFa<LJF1> (recessive)
- PAPLA1 (Phosphatidic Acid Phospholipase A1): PAPLA1<MI08520-GFSTF.1> PMID:26102525
- l(1)10Bt (lethal (1) 10Bt): l(1)10Bt<HM416> (recessive) PMID:6408464
- l(2)k08617: l(2)k08617<k08617> (recessive); l(2)k08617<k08617> (recessive) PMID:10471706
- lgs: lgs<20F> (germline clone, larval stage) PMID:11955446; lgs<17E> (larval stage, recessive) PMID:11955446; lgs<17E> (germline clone) PMID:11955446; 1 more
- l(2)24Ac: l(2)24Ac<5-25> (recessive)
- l(2)k17019b: l(2)k17019b<k17019b> (recessive)
- l(2)SH1406: l(2)SH1406<SH1406> (recessive)
- l(2)k11326: l(2)k11326<k11326> (recessive) PMID:9491068
- l(2)SH1871: l(2)SH1871<SH1871> (recessive)
- eya: eya<D6> (recessive) PMID:9527880; eya<D6> (recessive) PMID:9622628; eya<E9> (recessive) PMID:9527880; 24 more
- ird6: ird6<1> (recessive) PMID:11560896; ird6<1> (recessive) PMID:9510254
- l(3)84Ef: l(3)84Ef<2> PMID:1901816; l(3)84Ef<3> PMID:1901816; l(3)84Ef<1> PMID:1901816
- l(1)2Cc: l(1)2Cc<3> (recessive) PMID:3928431; l(1)2Cc<2> (recessive) PMID:2169594
- Tcs3: Tcs3<209> (recessive); Tcs3<331> (recessive)
- Oab (Orientation abnormal): Oab<SCG1> (recessive) PMID:8846898
- ATPsyndelta: ATPsynδ<G0230> (recessive); ATPsynδ<G0230>
- l(2)SH1328: l(2)SH1328<SH1328> (recessive)
- S(Sev-CycE)D28: S(Sev-CycE)D28<D28> (recessive) PMID:10790398
- l(1)16Fi: l(1)16Fi<484> (recessive) PMID:2116353
- grh: grh<370> (recessive); grh<06850> (recessive); grh<s2140> (recessive); 6 more
- RecQ4: RecQ4<19> PMID:19759018
- Syb (Synaptobrevin): Syb<k07703> (recessive); Syb<k07703> (recessive) PMID:10471706; Syb<25-77> PMID:12364587; 2 more
- dpy: dpy<lDG82> (recessive) PMID:20811586; dpy<lvI> (recessive); dpy<unspecified> (recessive) PMID:9136017; 6 more
- vls: vls<2> (maternal effect, recessive) PMID:1935684; vls<2> (non-rescuable maternal effect) PMID:28306055
- grsm (granny smith): grsm<c00064> (recessive) PMID:14981521
- l(2)38Dd: l(2)38Dd<67> (recessive) PMID:9649534; l(2)38Dd<62> (recessive) PMID:9649534; l(2)38Dd<65> (recessive) PMID:9649534
- Bsg: Bsg<k09402> (recessive); Bsg<k14308> (recessive); Bsg<k14308> (recessive) PMID:10471706; 11 more
- l(1)ESHS29: l(1)ESHS29<1> (recessive) PMID:3923338
- l(2)SH0400: l(2)SH0400<SH0400> (recessive)
- l(3)S090302: l(3)S090302<S090302> (recessive); l(3)S090302<S090302> (recessive) PMID:9409831
- ifx: ifx<eCO3> (recessive) PMID:8913755; ifx<eAQ3> (recessive) PMID:8913755
- l(2)44Fo: l(2)44Fo<1> (recessive) PMID:11973305; l(2)44Fo<2> (recessive) PMID:11973305; l(2)44Fo<3> (recessive) PMID:11973305
- sti: sti<Z3-5829> (recessive, heat sensitive) PMID:18245345; sti<D97> (recessive) PMID:16749923; sti<GS9053> (pupal stage) PMID:15459099; 1 more
- stck: stck<unspecified> (larval stage, recessive) PMID:12736206; stck<unspecified> (embryonic stage, recessive) PMID:12736206
- l(2)SH2252: l(2)SH2252<SH2252> (recessive)
- l(2)k00503: l(2)k00503<k00503> (recessive) PMID:9491068
- l(3)S132413 (lethal (3) S132413): l(3)S132413<S132413> (recessive) PMID:9409831; l(3)S132413<S132413> (recessive)
- Scotched-eye: Scotched-eye<2> (recessive); Scotched-eye<1> (recessive); Scotched-eye<2rv> (recessive)
- l(3)s1922: l(3)s1922<s1922> (recessive)
- l(1)20Ag: l(1)20Ag<B2.45.8> (recessive) PMID:1996129
- l(1)20Aj: l(1)20Aj<1200E7b> (recessive) PMID:1996129
- mit(1)13: mit(1)13<1> (heat sensitive) PMID:3928429
- l(1)G0185: l(1)G0185<G0185>; l(1)G0185<G0185> (recessive)
- l(2)25Ed: l(2)25Ed<3> (recessive) PMID:6414883; l(2)25Ed<4> (recessive) PMID:6414883; l(2)25Ed<5> (recessive) PMID:6414883; 2 more
- l(3)S048606a: l(3)S048606a<S048606a> (recessive) PMID:9409831
- 2L1506: 2L1506<2L1506> (recessive) PMID:17603107
- l(1)ESHS26: l(1)ESHS26<1> (recessive) PMID:3923338
- BRWD3: BRWD3<05842> (recessive) PMID:10471706; BRWD3<s5349> (recessive); BRWD3<06656> (recessive); 5 more
- l(3)06743: l(3)06743<06743> (recessive) PMID:10471706
- l(3)06886: l(3)06886<06886> (recessive)
- l(3)CL62: l(3)CL62<CL62> (recessive) PMID:16749923
- l(3)89Bu: l(3)89Bu<M1511> (recessive)
- l(2)PJ25: l(2)PJ25<PJ25> (recessive) PMID:10666446
- ex: ex<e6> (recessive) PMID:8269855; ex<01270> (recessive) PMID:10471706; ex<k01108> (recessive); 12 more
- l(3)87Ei: l(3)87Ei<16>; l(3)87Ei<12>; l(3)87Ei<15>; 13 more
- l(1)G0399: l(1)G0399<G0399> (recessive)
- msl-2: msl-2<1> (male) PMID:7781064; msl-2<Z2397> (male, recessive) PMID:15166148; msl-2<CA-1> (male) PMID:9409833; 10 more
- l(2)k14602: l(2)k14602<k14602> (recessive); l(2)k14602<k14602> (recessive) PMID:10471706
- hh: hh<Mrtr2> PMID:7867491; hh<A> (recessive) PMID:1394430; hh<SC14> (recessive) PMID:8846898; 51 more
- l(2)SH0161: l(2)SH0161<SH0161> (recessive)
- kdn: Cs1<MI05068-TG4.0> PMID:29565247; Cs1<G0030> (recessive); Cs1<PG129> (recessive) PMID:16648587; 6 more
- l(1)3Ai: l(1)3Ai<1> (recessive)
- l(2)43Bd: l(2)43Bd<k13522> (recessive)
- E(Sev-CycE)D50: E(Sev-CycE)D50<D50> (recessive) PMID:10790398
- l(2)GPMG-14: l(2)GPMG-14<1> (recessive) PMID:9286681
- l(3)S044205b: l(3)S044205b<S044205b> (recessive) PMID:9409831
- l(1)TK232 (lethal (1) TK232): l(1)TK232<1> (recessive) PMID:1516819
- l(3)S064301: l(3)S064301<S064301> (recessive)
- EG28: EG28<EG28> (recessive) PMID:19948010
- hay: hay<nc2rv7> (recessive) PMID:2111265; hay<nc2rv7> (recessive) PMID:19008953; hay<nc2> (recessive, heat sensitive) PMID:19008953; 13 more
- Max: Max<2> (recessive); Max<1> (recessive); Max<1> (pharate adult stage, recessive) PMID:19165923; 1 more
- l(1)304-69 (lethal (1) 304-69): l(1)304-69<1> (recessive) PMID:17246887
- l(1)8E: l(1)8E<MR> (recessive) PMID:6815525
- mit(1)5: mit(1)5<1> (heat sensitive) PMID:3928429
- Mrm2: Mrm2<PRG> (recessive)
- l(3)S067210b: l(3)S067210b<S067210b> (recessive) PMID:9409831
- brp: brp<MI02987> PMID:25824290
- l(1)G0243: l(1)G0243<G0243> (pharate adult stage); l(1)G0243<G0243> (prepupal stage); l(1)G0243<G0243> (larval stage); 2 more
- Dhod: Dhod<s3512> (recessive) PMID:10471706; Dhod<s3512> (recessive)
- l(2)42Bd: l(2)42Bd<4LL1> (recessive)
- 2L1554: 2L1554<2L1554> (recessive) PMID:17603107
- l(2)28Ac: l(2)28Ac<1> PMID:2108904
- Csp: Csp<CB02217> PMID:17194782; Csp<03988> (recessive) PMID:10471706
- l(2)SH1139: l(2)SH1139<SH1139> (recessive)
- dimm: dimm<KG02598> (recessive) PMID:12642483
- l(2)T32: l(2)T32<T32> (recessive) PMID:12324947
- l(1)8PP9: l(1)8PP9<1> (germline clone, maternal effect, recessive) PMID:2499512; l(1)8PP9<1> (recessive) PMID:2499512
- l(3)89En: l(3)89En<M2511> (recessive)
- l(3)SH032: l(3)SH032<SH032> (recessive)
- l(2)SH0735: l(2)SH0735<SH0735> (recessive)
- l(3)05408: l(3)05408<05408> (recessive); l(3)05408<j1B3> (recessive) PMID:10471706; l(3)05408<05408> (recessive) PMID:10471706; 1 more
- l(2)SH0997: l(2)SH0997<SH0997> (recessive)
- ird24: ird24<1> (recessive) PMID:11560896
- Diap1: Diap1<S060404> (recessive); Diap1<109.07> (recessive) PMID:10655220; Diap1<S030605> (pupal stage, recessive); 25 more
- l(2)32Af: l(2)32Af<unspecified> (recessive) PMID:8514131
- l(1)N19: l(1)N19<1> (recessive)
- l(1)MZ5: l(1)MZ5<1> (recessive)
- l(2)SH0478: l(2)SH0478<SH0478> (recessive)
- wek: wek<lor> (pupal stage) PMID:16782008; wek<RAR14> (recessive) PMID:2123463; wek<lor> (embryonic stage, germline clone, non-rescuable maternal effect) PMID:16782008
- Ubc2: Ubc2<k13206> (recessive) PMID:10471706; Ubc2<k13206> (recessive)
- Lsp2 (Larval serum protein 2): Lsp2<F> (recessive) PMID:6804227
- hrg: hrg<PAP45> PMID:12456666; hrg<PAP12> PMID:12456666; hrg<PAP21> PMID:12456666; 5 more
- l(2)42Ea: l(2)42Ea<1BH> (recessive)
- lic: lic<G0252> PMID:19064708; lic<H6> PMID:10364162; lic<G24> PMID:10364162
- l(3)95Ee: l(3)95Ee<4454> (recessive); l(3)95Ee<2153> (recessive)
- CG3164 (uncharacterized protein): vptr<2> (recessive) PMID:2907404; vptr<21Ba-1> (recessive) PMID:2907404; vptr<3> (recessive) PMID:2907404
- l(1)G0257: l(1)G0257<G0257> (embryonic stage); l(1)G0257<G0257> (larval stage); l(1)G0257<G0257> (recessive)
- l(1)G0356: l(1)G0356<G0356> (recessive)
- l(4)102ABe: l(4)102ABe<1> (recessive); l(4)102ABe<1> (recessive) PMID:4208793
- l(2)SH0580: l(2)SH0580<SH0580> (recessive)
- S6k: S6k<07084> (recessive) PMID:9584098; S6k<l-1> (recessive) PMID:10497130; S6k<07084> (recessive) PMID:26271729; 1 more
- dap: dap<k07309> (recessive); dap<04454> (recessive) PMID:8980230; dap<rQ447> (recessive); 6 more
- l(2)k13825: l(2)k13825<k13825> (recessive) PMID:9491068
- l(3)S113208a: l(3)S113208a<S113208a> (recessive)
- l(2)22Ah: l(2)22Ah<M11> (recessive)
- CE2-1: CE2-1<unspecified> (recessive) PMID:12019233
- l(2)k09801: l(2)k09801<k15821> (recessive) PMID:10471706; l(2)k09801<k15821> (recessive); l(2)k09801<k09801> (recessive) PMID:10471706; 3 more
- l(3)S126801: l(3)S126801<S126801> (recessive)
- Cmpk (Cytidine/uridine monophosphate kinase 1): Cmpk<CHb7> (recessive); Cmpk<CHb8> (recessive); Cmpk<CHb6> (recessive); 5 more
- Galphaq: Gαq<221c> (recessive) PMID:25859184; Gαq<1370> (recessive) PMID:25859184; Gαq<28> (recessive) PMID:25859184
- l(2)SH0480: l(2)SH0480<SH0480> (recessive)
- l(2)k07526: l(2)k07526<k07526> (recessive)
- l(2)k13217: l(2)k13217<k13217> (recessive) PMID:9491068
- Naa20A: Naa20A<KO> PMID:37872135
- l(2)SH0810: l(2)SH0810<SH0810> (recessive)
- l(2)SH1495: l(2)SH1495<SH1495> (recessive)
- l(3)S059706a: l(3)S059706a<S059706a> (recessive) PMID:9409831
- Sce: Sce<c244> (recessive) PMID:31113955; Sce<D1> (recessive) PMID:9755199
- Ddx56: Ddx56<19Ff-2> (recessive) PMID:8096642; Ddx56<17-62> (recessive); Ddx56<19Ff-6> (recessive) PMID:2499511; 5 more
- l(1)TK202: l(1)TK202<1> (recessive) PMID:1516819
- l(3)GL45: l(3)GL45<GL45> (recessive) PMID:16749923
- obx: obx<k08142> (recessive) PMID:7789767
- siz: Iqsec<CB03288> PMID:17194782; Iqsec<l(3)3> PMID:15148300
- VAChT: VAChT<CA06666> PMID:17194782; VAChT<FRT-STOP-FRT.HA> PMID:28167805
- not: not<j9A6> (recessive) PMID:10471706; not<j9A6> (recessive); not<06806> (recessive); 2 more
- l(1)K87.2: l(1)K87.2<D4.1> (recessive) PMID:1379333; l(1)K87.2<K87.2> (recessive) PMID:1379333; l(1)K87.2<L75.1> (recessive) PMID:1379333
- sph (sparse hairs): sph<T120> (recessive) PMID:6415474; sph<3> (recessive) PMID:6408464; sph<16-2-9> (recessive); 7 more
- Phb1: Phb1<15> PMID:3118145; Phb1<13> (recessive) PMID:8647399; Phb1<13> (recessive) PMID:8683095; 1 more
- fs(1)M15 (female sterile (1) M15): fs(1)M15<11-1047> (rescuable maternal effect); fs(1)M15<1> (rescuable maternal effect)
- sdt: sdt<U60> (recessive) PMID:11180803; sdt<A23> (recessive) PMID:11180803; sdt<P10> (recessive) PMID:11740560; 3 more
